Disease: visceral heterotaxy 2
Species: Homo sapiens
Database: Rat Genome Database disease ontology annotations
Description: A visceral heterotaxy that has material basis in heterozygous mutation in the CFC1 gene on chromosome 2q21.
Identifier: DOID:0051017
Synonyms: HTX2; Visceral Heterotaxy 2, Autosomal
Parent terms: is a visceral heterotaxy; is a autosomal dominant disease
Evidence codes: IAGP association of genotype and phenotype

Genes annotated directly (1):
- CFC1 (cryptic, EGF-CFC family member 1): IAGP from ClinVar; IAGP from OMIM; IAGP from ClinVar PMID:25741868
